Compound: CAFFEIC ACID
Species: Homo sapiens
Database: Probes & Drugs

Targets (68):
- MAPK1 (mitogen-activated protein kinase 1): biochemical pActivity 4.95
- CA5A (carbonic anhydrase 5A): biochemical pActivity 5.19
- APP (amyloid beta precursor protein): biochemical pActivity 4.64
- MMP1 (matrix metallopeptidase 1): biochemical pActivity 6.62
- HDAC2 (histone deacetylase 2): cellular pActivity 4.96
- HDAC1 (histone deacetylase 1): cellular pActivity 4.96
- PPO1: biochemical pActivity 4.19
- CA5B (carbonic anhydrase 5B): biochemical pActivity 5.04
- HDAC9 (histone deacetylase 9): cellular pActivity 4.96
- PDGFB (platelet derived growth factor subunit B): biochemical pActivity 4.06
- KMT2A (lysine methyltransferase 2A): biochemical pActivity 4.4
- CA6 (carbonic anhydrase 6): biochemical pActivity 5.13
- THRB (thyroid hormone receptor beta): biochemical pActivity 4.9
- GLA (galactosidase alpha): biochemical pActivity 4.3
- CA7 (carbonic anhydrase 7): biochemical pActivity 5.19
- FBXO3 (F-box protein 3): biochemical pActivity 4.8
- CA14 (carbonic anhydrase 14): biochemical pActivity 5.06
- AKR1B1 (aldo-keto reductase family 1 member B): biochemical pActivity 4.5
- MIF (macrophage migration inhibitory factor): inhibitor
- PPO3: biochemical pActivity 4.19
- HSD17B10 (hydroxysteroid 17-beta dehydrogenase 10): biochemical pActivity 5.35
- HDAC10 (histone deacetylase 10): cellular pActivity 4.96
- CA13 (carbonic anhydrase 13): biochemical pActivity 4.96
- COMT (catechol-O-methyltransferase): biochemical pActivity 6.13
- NFKB1 (nuclear factor kappa B subunit 1): biochemical pActivity 6.85
- HDAC3 (histone deacetylase 3): cellular pActivity 4.96
- POLB (DNA polymerase beta): biochemical pActivity 4.8
- HDAC5 (histone deacetylase 5): cellular pActivity 4.96
- MTCA2: biochemical pActivity 6.23
- HDAC6 (histone deacetylase 6): cellular pActivity 4.96
- PPO2: biochemical pActivity 4.19
- MEN1 (menin 1): biochemical pActivity 4.4
- HPGD (15-hydroxyprostaglandin dehydrogenase): biochemical pActivity 4.4
- MMP9 (matrix metallopeptidase 9): biochemical pActivity 7.67; cellular pActivity 8.0
- CYP3A4 (cytochrome P450 family 3 subfamily A member 4): biochemical pActivity 4.6
- RORC (RAR related orphan receptor C): biochemical pActivity 4.9
- PTPN1 (protein tyrosine phosphatase non-receptor type 1): biochemical pActivity 5.51
- CA9 (carbonic anhydrase 9): biochemical pActivity 5.1
- MTCA1: biochemical pActivity 5.23
- HDAC8 (histone deacetylase 8): cellular pActivity 4.96
- ALOX5 (arachidonate 5-lipoxygenase): inhibitor; biochemical pActivity 4.93; cellular pActivity 4.6
- CA4 (carbonic anhydrase 4): biochemical pActivity 5.0
- AKR1B10 (aldo-keto reductase family 1 member B10): biochemical pActivity 4.05
- HDAC11 (histone deacetylase 11): cellular pActivity 4.96
- CA1 (carbonic anhydrase 1): biochemical pActivity 5.62
- MMP2 (matrix metallopeptidase 2): biochemical pActivity 7.62
- MAPT (microtubule associated protein tau): biochemical pActivity 4.8
- HDAC4 (histone deacetylase 4): cellular pActivity 4.96
- CA12 (carbonic anhydrase 12): biochemical pActivity 5.04
- CA2 (carbonic anhydrase 2): biochemical pActivity 5.79
- KDM5B (lysine demethylase 5B): biochemical pActivity 5.54
- TTR (transthyretin): biochemical pActivity 4.01
- PMP22 (peripheral myelin protein 22): biochemical pActivity 4.07
- FFP: biochemical pActivity 4.35
- TGR: biochemical pActivity 4.35
- KDM4E (lysine demethylase 4E): biochemical pActivity 4.8
- CA3 (carbonic anhydrase 3): biochemical pActivity 5.0
- TDP1 (tyrosyl-DNA phosphodiesterase 1): biochemical pActivity 5.2
- AGTR1 (angiotensin II receptor type 1): biochemical pActivity 6.9
- ALDH1A1 (aldehyde dehydrogenase 1 family member A1): biochemical pActivity 4.4
- OLR1 (oxidized low density lipoprotein receptor 1): biochemical pActivity 5.52
- PPO4: biochemical pActivity 4.19
- LMNA (lamin A/C): biochemical pActivity 5.55
- APEX1 (apurinic/apyrimidinic endodeoxyribonuclease 1): biochemical pActivity 4.45
- DPP4 (dipeptidyl peptidase 4): biochemical pActivity 5.47
- BACE1 (beta-secretase 1): biochemical pActivity 4.78
- GAA (alpha glucosidase): biochemical pActivity 4.75
- HDAC7 (histone deacetylase 7): cellular pActivity 4.96
